Organism: Homo sapiens
Source: Rat Genome Database disease ontology annotations
Evidence codes: IAGP association of genotype and phenotype

Genes annotated directly (1):
- APOE (apolipoprotein E): IAGP from ClinVar; IAGP from ClinVar PMID:10432380; IAGP from ClinVar PMID:22949395; 1 more

Disease: Familial Hyperbeta- and Prebetalipoproteinemia
Identifier: DOID:9002208
Parent terms: is a Hyperlipoproteinemia Type II
